thiamine binding
Bos taurus, Gene Ontology annotations

Binding to thiamine (vitamin B1), a water soluble vitamin present in fresh vegetables and meats, especially liver.

Identifier: GO:0030975
Synonyms: thiamin binding; vitamin B1 binding
Parent terms: is a vitamin binding; is a cation binding; is a alcohol binding; is a heterocyclic compound binding; is a sulfur compound binding
Aspect: molecular function
Evidence codes: IEA electronic annotation

Genes annotated directly (1):
- TPK1 (thiamin pyrophosphokinase 1): enables, IEA
